GO term: CD8-positive, alpha-beta T cell differentiation involved in immune response
Species: Rattus norvegicus
Database: Gene Ontology annotations
Description: The process in which an antigenically naive CD8-positive, alpha-beta T cell acquires the specialized features of an effector, regulatory, or memory T cell as part of an immune response. Effector T cells include cells which provide T cell help or exhibit cytotoxicity towards other cells.
Identifier: GO:0002302
Parent terms: is a alpha-beta T cell activation involved in immune response; is a T cell differentiation involved in immune response; is a CD8-positive, alpha-beta T cell differentiation
Aspect: biological process
Evidence codes: IBA biological aspect of ancestor; IEA electronic annotation; ISO sequence orthology

Genes annotated directly (2):
- Ifng (interferon gamma): acts upstream of or within, ISO
- Eomes (eomesodermin): involved in, IBA; IEA; ISO
